Relations of Homo sapiens FBXO38 in curated interaction databases, through Pathway Commons

FBXO38 interacts with ABL2 (IntAct/BioGRID) [PMID 21988832]; ADNP2 (BioGRID) [PMID 30804394]; APP (BioGRID) [PMID 21832049]; ARB2A (BioGRID) [PMID 30804394, 35813202]; ARHGAP11A (BioGRID) [PMID 30804394]; ARID5B (BioGRID) [PMID 30804394]; ARMC7 (BioGRID) [PMID 30804394]; ASF1A (BioGRID) [PMID 30804394]; ATXN7L1 (BioGRID) [PMID 33961781]; BAG6 (BioGRID) [PMID 30804394]; BCL11A (BioGRID) [PMID 30804394]; BCOR (BioGRID) [PMID 30804394]; BLM (BioGRID) [PMID 30804394]; BRCA1 (BioGRID) [PMID 30804394]; CCDC77 (BioGRID) [PMID 30804394]; CCNA2 (BioGRID) [PMID 30804394]; CCNL2 (BioGRID) [PMID 30804394]; CDC37 (IntAct) [PMID 22939624]; CDKN1A (BioGRID) [PMID 30804394]; CDT1 (BioGRID) [PMID 30804394]; CENPF (BioGRID) [PMID 30804394]; CHAF1B (BioGRID) [PMID 33961781]; CHD8 (BioGRID) [PMID 30804394]; CLSPN (BioGRID) [PMID 30804394]; CREBBP (BioGRID) [PMID 28680062].
FBXO38 interacts with CUL1 (BioGRID) [PMID 29103612, 30804394, 31269066, 35813202]; CUL3 (BioGRID) [PMID 35563538]; CUX1 (BioGRID) [PMID 30804394]; DDB1 (BioGRID) [PMID 30804394]; DEDD (BioGRID) [PMID 30804394, 35813202]; DEDD2 (BioGRID) [PMID 30804394, 35813202]; DHX34 (BioGRID) [PMID 33961781]; DHX40 (BioGRID) [PMID 30804394]; DTL (BioGRID) [PMID 30804394]; DYNLL1 (IntAct/BioGRID) [PMID 20360068, 26496610, 33961781]; DYNLL2 (BioGRID) [PMID 33961781]; EHMT2 (BioGRID) [PMID 30804394]; EP400 (BioGRID) [PMID 30804394]; ERCC4 (BioGRID) [PMID 30804394]; FGL1 (IntAct/BioGRID) [PMID 26186194, 28514442, 33961781]; FMR1 (IntAct) [PMID 31413325]; GATAD1 (BioGRID) [PMID 30804394]; GMNN (BioGRID) [PMID 30804394]; GPATCH8 (BioGRID) [PMID 30804394]; GRK6 (IntAct/BioGRID) [PMID 32707033]; H3-3A (BioGRID) [PMID 36089195]; H3-3B (BioGRID) [PMID 36089195]; H3C1 (BioGRID) [PMID 36089195]; H3C10 (BioGRID) [PMID 36089195]; H3C11 (BioGRID) [PMID 36089195].
FBXO38 interacts with H3C12 (BioGRID) [PMID 36089195]; H3C2 (BioGRID) [PMID 36089195]; H3C3 (BioGRID) [PMID 36089195]; H3C4 (BioGRID) [PMID 36089195]; H3C6 (BioGRID) [PMID 36089195]; H3C7 (BioGRID) [PMID 36089195]; H3C8 (BioGRID) [PMID 36089195]; HDAC3 (BioGRID) [PMID 30804394]; HIVEP1 (BioGRID) [PMID 30804394]; HMGA1 (IntAct/BioGRID) [PMID 30021884]; HSF2 (BioGRID) [PMID 30804394]; HSP90AA1 (BioGRID) [PMID 22939624]; HSP90AB1 (IntAct) [PMID 22939624]; HSPA6 (BioGRID) [PMID 30804394]; JMJD1C (BioGRID) [PMID 30804394]; KIF18A (BioGRID) [PMID 30804394]; KIF20B (BioGRID) [PMID 30804394]; KIR3DL2 (IntAct/BioGRID) [PMID 28514442, 33961781]; KLF7 (BioGRID/HPRD) [PMID 14729953]; KNL1 (BioGRID) [PMID 30804394]; LIN52 (BioGRID) [PMID 30804394]; LIN9 (BioGRID) [PMID 30804394]; LRIF1 (BioGRID) [PMID 30804394]; LSM4 (BioGRID) [PMID 29395067]; MAML1 (BioGRID) [PMID 30804394].
FBXO38 interacts with MEAF6 (BioGRID) [PMID 30804394]; METTL14 (IntAct/BioGRID) [PMID 29507755]; MIS12 (BioGRID) [PMID 30804394]; MORC4 (BioGRID) [PMID 30804394]; MOV10 (BioGRID) [PMID 22658674]; MYBL2 (BioGRID) [PMID 30804394]; NCAPG2 (BioGRID) [PMID 30804394]; NCOR2 (BioGRID) [PMID 30804394]; NFE2L1 (BioGRID) [PMID 30804394]; NFRKB (BioGRID) [PMID 30804394]; NOC4L (BioGRID) [PMID 30804394]; NOMO2 (BioGRID) [PMID 30804394]; NR2C1 (BioGRID) [PMID 30804394]; NUDT16L1 (BioGRID) [PMID 30804394]; NXF1 (BioGRID) [PMID 22658674]; OTUD5 (BioGRID) [PMID 30804394]; PCGF1 (BioGRID) [PMID 30804394]; PDCD2L (BioGRID) [PMID 30804394]; PMF1 (BioGRID) [PMID 30804394]; POLE (BioGRID) [PMID 30804394]; POLK (BioGRID) [PMID 30804394]; POM121C (BioGRID) [PMID 30804394]; PPM1G (IntAct/BioGRID) [PMID 21988832]; PRRC2B (BioGRID) [PMID 30804394]; PSMB4 (BioGRID) [PMID 30804394].
FBXO38 interacts with PTGES3 (BioGRID) [PMID 33961781]; QSER1 (BioGRID) [PMID 30804394]; RAVER1 (BioGRID) [PMID 30804394]; RBM42 (BioGRID) [PMID 30804394]; RBX1 (BioGRID) [PMID 33504946, 33961781]; RING1 (IntAct/BioGRID) [PMID 21988832]; RNF169 (BioGRID) [PMID 30804394]; RNF40 (BioGRID) [PMID 30804394]; RPGRIP1L (BioGRID) [PMID 30804394]; SGO2 (BioGRID) [PMID 30804394]; SHMT2 (BioGRID) [PMID 22658674]; SKP1 (IntAct/BioGRID) [PMID 27705803, 30804394, 33961781, 35813202]; SOX30 (IntAct/BioGRID) [PMID 21988832]; SRSF3 (BioGRID) [PMID 30804394]; STYX (IntAct/BioGRID) [PMID 27880917, 28007894, 30804394]; SUDS3 (BioGRID) [PMID 30804394]; SUGT1 (BioGRID) [PMID 33961781, 35813202]; SUMO2 (BioGRID) [PMID 32786267]; TADA2B (BioGRID) [PMID 30804394]; TAF4 (BioGRID) [PMID 30804394]; TAF5L (BioGRID) [PMID 30804394]; TANK (BioGRID) [PMID 33961781]; TFAP4 (BioGRID) [PMID 30804394]; TICRR (BioGRID) [PMID 30804394]; TOP3A (BioGRID) [PMID 30804394].
FBXO38 interacts with TRIM24 (BioGRID) [PMID 30804394]; TRRAP (BioGRID) [PMID 30804394]; TSHZ3 (BioGRID) [PMID 30804394]; TTC9C (BioGRID) [PMID 33961781]; UBR5 (BioGRID) [PMID 30804394]; UHRF1 (BioGRID) [PMID 30804394]; USP11 (BioGRID) [PMID 30804394]; USP7 (IntAct/BioGRID) [PMID 19615732, 26496610, 30367141, 30804394, 35813202, 36243803]; VIRMA (BioGRID) [PMID 29507755]; WEE1 (BioGRID) [PMID 30804394]; WTAP (BioGRID) [PMID 30804394]; YEATS2 (BioGRID) [PMID 30804394]; ZBTB10 (BioGRID) [PMID 30804394]; ZBTB21 (BioGRID) [PMID 30804394]; ZBTB40 (BioGRID) [PMID 30804394]; ZEB2 (BioGRID) [PMID 30804394]; ZFC3H1 (BioGRID) [PMID 30804394]; ZHX1 (BioGRID) [PMID 30804394]; ZNF106 (BioGRID) [PMID 30804394]; ZNF217 (BioGRID) [PMID 30804394]; ZNF281 (BioGRID) [PMID 30804394]; ZNF331 (IntAct/BioGRID) [PMID 28514442, 33961781]; ZNF362 (BioGRID) [PMID 30804394]; ZNF507 (BioGRID) [PMID 30804394]; ZNF536 (BioGRID) [PMID 30804394].
FBXO38 interacts with ZNF644 (BioGRID) [PMID 30804394]; ZNF780A (BioGRID) [PMID 30804394]; ZXDA (BioGRID) [PMID 35813202]; ZXDB (BioGRID) [PMID 33961781, 35813202]; ZXDC (BioGRID) [PMID 30804394, 35813202].
FBXO38 is in a complex with CUL1 (IntAct) [PMID 14681455, 15520277, 34445249, 35813202]; RBX1 (IntAct) [PMID 14681455, 15520277, 34445249, 35813202]; SKP1 (IntAct) [PMID 14681455, 15520277, 34445249, 35813202].